SNU-761
Homo sapiens, Enrichr library DepMap CRISPR GeneDependency CellLines 2023

Set type: genes whose CRISPR knockout reduces the fitness of a cancer cell line
Resource: https://depmap.org/

Genes (545):
MRPL23, PHF8, UQCRQ, UBE2H, NDUFS2, USE1, FOSL1, RAB7A, TOR2A, APH1A, ZNF428, JMJD6, VPS29, SYNCRIP, HNF1B, NDUFA6, BECN1, OR2T35, TAF4, DDN, NARS2, MAEA, UBE2V1, CEP85, RBM12,
ALG10B, MIMS1, MTA2, SDHB, VPS26A, KIF14, ELOVL1, ANKRD49, UQCR11, UQCC2, RAPGEF1, NKAPD1, WWTR1, BET1, GLRX3, AK2, TFAP4, TEAD1, UBA5, CRB3, CNIH4, INTS14, RRAS2, QRSL1, ARPC2,
COX8A, OXSM, CASC3, POLR3D, NFKBIE, CTBP2, MTERF3, ENO1, ID2, PRDM10, ITGB1, AARS2, LEMD3, COASY, TSEN34, TRMT10C, CEPT1, HSPA14, SPAG5, TAF5L, SLC35A2, ERAL1, ERCC6L, DNLZ, TLN1,
FAAP20, GET4, ZBTB7A, MRPL46, UVRAG, ATP5MG, NAMPT, TM2D1, TRUB2, HBS1L, RHOF, CIMIP2A, MCMBP, WDR73, MRPL3, YAP1, PYURF, NCKAP1, RNF126, TLE1, YJEFN3, MRPL22, FBLIM1, ABI1, TTC19,
LENG1, COX6B1, IMPDH2, SBK1, ALG8, DUXA, MRPL19, NUP58, ZMIZ1, ELOF1, COA6, FAF2, NDUFB4, LAMTOR4, AASDHPPT, NAF1, VPS53, SNRNP48, PDS5A, EAF1, COG2, SERINC4, GZMA, SETD2, RNF5,
SEPHS2, YME1L1, NDUFV1, STK11, SOX9, SFTA2, COA5, B3GNT5, FKBP1A, LIMD2, ACACA, MRPL20, COX10, ITGB5, COX15, ARHGEF7, FOXA2, DDA1, LDLR, RP1, BLTP2, UXS1, EEF1D, IER3IP1, KRTCAP2,
CIT, APC, F11R, VPS54, GET1, GTPBP8, COX14, KLHL42, SLIRP, RER1, SLC2A1, BCS1L, ANKRD11, SCG5, ILK, SSR2, CARS2, LIN7C, SLC38A2, SCAF1, VKORC1L1, MRPS18B, TRIO, NDUFS1, C1QBP,
NDUFA13, SLC25A28, HEMK2, PIGU, NDUFA3, NDUFA1, NSMCE2, FBXO28, RBM15, TPRKB, GPI, CEP104, NDUFA5, UFM1, NSMCE1, SERF2, NUP35, STT3B, COIL, CA5A, MRPS27, SOS1, GATC, BOLA3, RILP,
TUFM, RLIM, MYL12A, TMX1, INTS10, SCYL1, EGFR, PSTK, SLC7A5, NSUN4, METTL17, WDR26, SLC35B2, TADA3, ALDOC, PARD6B, TMEM165, CYC1, PDCL3, PDSS1, ATXN7L3, SLC25A51, LARS2, LIG3, VPS52,
LRRC37A2, TIMMDC1, HTT, SMARCC1, DDX1, COX6C, RICTOR, RCOR2, UBE3D, SH3BP5L, NME6, MRE11, ATXN10, SHC1, PHACTR4, PRDX2, MRPS7, OR4K1, DLG5, TSC22D2, REV3L, RPP25L, BRK1, MRPL47, SPNS1,
ATMIN, NDUFA2, TWNK, DVL2, ALX3, VTI1B, POLR1G, SHOC2, ARHGAP27, OR2T2, DPM3, MSL1, RARS2, NDUFB6, SDHAF1, RSPH9, LLPH, NFE2L3, SLC26A11, UQCR10, PARL, SGPP1, GOLT1B, REM1, MRPS35,
DHX30, FAM50A, IBA57, TMEM127, MTF1, PDCD5, RHOA, MRPL58, KRAS, CD44, HECTD1, IDH3A, PTCD1, NFU1, XYLT2, BRMS1, KCTD10, PTTG1, PCNX3, RSRC2, CDK5RAP3, SEC62, SNAI2, TMX2, ISCA1,
EEF1AKMT3, ITGAV, EFR3A, CCDC22, BRCA2, TAFAZZIN, MARCHF9, COX11, RTRAF, THAP12, GIT1, IMMT, STXBP3, COX4I1, EXOC8, IGLON5, CNOT2, MAP3K1, NDUFA8, EDC4, KRTAP5-3, SLC4A7, POLR1D, COA3, ST3GAL1,
CYFIP1, HSD17B4, MAP3K11, MRPL17, EIF5B, VPS4A, UGP2, HSPA13, PALB2, KRT85, ADSS1, KIFBP, DPM2, ZNF593, LST1, NPB, PRCC, LRRC8E, DPY30, INTS13, MAP3K7, FBXO11, SGCA, CAMLG, GADD45GIP1,
RPUSD4, RCC1L, AURKAIP1, AMBRA1, UFL1, WARS2, GLRX5, TRNAU1AP, TRMT61A, ARF6, H4C1, DCP2, COG4, COG6, OR5B3, CARM1, H1-2, FLCN, ZFX, MRPL48, SRC, OR4N2, C3orf38, MAGEA6, ALG9,
ABHD15, RRAGC, NSMCE4A, ICMT, PIK3R4, NAV1, RMND5A, PARS2, PTK2, RMI2, GCN1, EEFSEC, PDCL, ELMO2, GFM1, LENG8, UGCG, TADA2B, NUTM2A, TUBB4B, TMEM167A, PGP, NDUFB11, TEFM, WAPL,
CCNC, ZFP36L1, TADA2A, CRK, NDUFV2, ZFP36L2, MON2, MRPL14, AHCYL1, HNRNPUL2, ATAD5, MRPS6, CUL2, VOPP1, JUNB, NDUFB8, NDUFAF3, NDUFS7, SLC25A5, FANCE, ZNRD2, COXFA4, SLC3A2, PIK3CA, JUN,
MRPL16, EXTL3, CLCC1, MT1G, ACTR5, OR2L5, MEAF6, SPIC, KDM1A, RMND1, CEP295, PRKCI, ISYNA1, PXN, PHF23, SSR3, EARS2, VPS4B, NAA35, RGP1, MRPL15, H2AC7, SPCS1, BCL10, MRPS25,
TAF1D, TOX4, BTBD3, TM9SF2, GTF3C6, NDUFB5, WHAMM, MRPL28, SAP130, ZNF622, CNEP1R1, LSM12, UAP1, POM121, PGM3, FOXRED1, BCAP31, FAM89B, CNOT7, MT2A, KCNJ9, H2BC26, UQCRB, MRPL50, CTDNEP1,
LMNA, DNAJC13, ARF1, ATP5ME, UQCC1, TEKT2, MPDU1, PIGH, UQCC3, EIF4EBP2, BICC1, IRF2BP2, CARD10, RAB6A, MGAT1, FERMT2, CTAGE9, SLC16A1, ZNF730, KHSRP, CS, NDUFC1, LAMTOR1, COX5B, JTB,
INS, SLC39A10, UNC50, FADD, BAG6, NDE1, STT3A, H3-3B, ADSS2, SIRT7, FOXK1, GOLGA8M, RABIF, BRPF1, COG7, H2AC25, OST4, MTRFR, PIGV, RARA, CNOT11, EPOP, ARHGAP1, VCL, TM2D2,
MRPL24, PSMG1, DDX28, DUOXA1, MRPS9, BRAT1, GNA13, ALG6, PKN2, UBIAD1, KLRC2, PARD3, ZC3H13, MED19, COG5, PMM2, H3-4, ZZZ3, MRPS28, GNB1
